GO term: proline transmembrane transport
Species: Homo sapiens
Database: Gene Ontology annotations
Description: The directed movement of proline, pyrrolidine-2-carboxylic acid, across a membrane by means of some agent such as a transporter or pore.
Identifier: GO:0035524
Synonyms: proline membrane transport
Parent terms: is a amino acid transmembrane transport; is a nitrogen compound transport; is a carboxylic acid transmembrane transport
Child terms with annotated genes: L-proline transmembrane transport (3); proline import across plasma membrane (3)
Aspect: biological process
Evidence codes: IBA biological aspect of ancestor; IEA electronic annotation; IMP mutant phenotype; ISS sequence or structural similarity

Genes annotated directly (6):
- SLC1A4 (solute carrier family 1 member 4): involved in, IEA
- SLC36A1 (solute carrier family 36 member 1): involved in, IBA
- SLC36A2 (solute carrier family 36 member 2): involved in, IMP PMID:19033659; IBA
- SLC36A3 (solute carrier family 36 member 3): involved in, IBA
- SLC6A7 (solute carrier family 6 member 7): involved in, IEA
- SLC7A8 (solute carrier family 7 member 8): involved in, ISS (part of choroid plexus epithelial cell); IEA

Further genes annotated to more specific terms (3):
- SLC38A2 (solute carrier family 38 member 2)
- SLC6A20 (solute carrier family 6 member 20)
- SLC36A4 (solute carrier family 36 member 4)
